Disease: Mood Disorders
Species: Homo sapiens
Database: DisGeNET, all sources
UMLS: C0525045
Class: Mental or Behavioral Dysfunction

Score 0.3 or more (186):
NR3C1, SLC6A4, POLG, ADCY8, DRD2, NCAM1, BDNF, COMT, CREB1, CRH, DRD4, FKBP5, HTR1A, HTR2A, MAOA, P2RX7, TH, CLOCK, DISC1, CACNA1C, TPH1, TPH2, GSK3B, NPY, WFS1,
TAC1, TNF, CRHR1, HTR2C, NTRK2, ABO, DBH, ESR1, GABRA1, HP, OPRK1, PRL, SLC6A3, GPR50, AKT1, AVPR1B, DLG4, DRD3, FGF2, GNB3, MCHR1, GRIN2A, HTR5A, MTHFR, PDYN,
RELN, S100B, SIRT2, DTNBP1, ZNF804A, PROKR2, DAOA, AR, BMAL1, ATP2A2, CRHBP, CRHR2, CYP2D6, DLG3, FAAH, FMR1, GAD1, GAD2, GRIK2, GRM2, GRM3, HCRTR1, HTR3A, HTR6, IL1RN,
IMPA2, MAOB, MAP2, NTF3, SERPINA1, PLA2G1B, SLC6A2, SMS, TACR1, TIMELESS, DISC2, GAL, PROK2, ADCY7, ADORA2A, ADRA2A, ADRB1, ANK3, ARRB2, CHRM2, CHRM3, CRYZ, DAO, NQO1, DNMT1,
DNMT3B, EDN1, GABRA5, GABRA6, GABRB2, GABRD, GCH1, HIF1A, HSPA4, HTR1B, HTR4, IL9R, MYO5B, NPY2R, NTRK3, NTSR1, PAWR, PFKL, PNOC, RARA, SAT1, SLC1A2, SPR, SST, TBX1,
TGFB1, TSPAN8, TSNAX, VEGFA, VGF, VIP, FZD3, ABCG1, HCN4, SIGMAR1, TGOLN2, RNPS1, VPS13A, CRTC1, SIRT1, HPGDS, MAGEL2, FEV, HES6, GPRC5D, SLC12A5, SLC5A7, FTO, TSNAX-DISC1, ADCY3,
ADRA1B, ADRA2C, AMBP, CACNA1D, DCTN1, DUSP6, FOSB, GAP43, GLUL, HTT, HDAC1, HDAC2, HSP90AA1, HTR7, LDHA, NFKB1, NTS, TBC1D25, OXT, PFKFB3, PMCH, PPARG, PRNP, PTGS2, S100A10,
SSTR3, KAT2B, ERDA1, RGS6, HDAC4, TNFSF13B, BSCL2, SERTAD1, KCNK9, SMOX, KCTD12

Score 0.1 to 0.3 (98):
- HCN1 (hyperpolarization activated cyclic nucleotide gated potassium channel 1)
- LINC02210-CRHR1 (LINC02210-CRHR1 readthrough)
- ERBB4 (erb-b2 receptor tyrosine kinase 4)
- PDE4B (phosphodiesterase 4B)
- NEGR1 (neuronal growth regulator 1)
- APBB2 (amyloid beta precursor protein binding family B member 2)
- RERE (arginine-glutamic acid dipeptide repeats)
- CDH8 (cadherin 8)
- CSE1L (chromosome segregation 1 like)
- CSTF3 (cleavage stimulation factor subunit 3)
- DAG1 (dystroglycan 1)
- DGKG (diacylglycerol kinase gamma)
- DCC (DCC netrin 1 receptor)
- DDB2 (damage specific DNA binding protein 2)
- FYB1 (FYN binding protein 1)
- GABBR1 (gamma-aminobutyric acid type B receptor subunit 1)
- GPM6A (glycoprotein M6A)
- TNC (tenascin C)
- MAPT (microtubule associated protein tau)
- PAFAH1B1 (platelet activating factor acetylhydrolase 1b regulatory subunit 1)
- PHF2 (PHD finger protein 2)
- PTH2R (parathyroid hormone 2 receptor)
- PTPRD (protein tyrosine phosphatase receptor type D)
- RAB27B (RAB27B, member RAS oncogene family)
- RAPSN (receptor associated protein of the synapse)
- TCF4 (transcription factor 4)
- UBA7 (ubiquitin like modifier activating enzyme 7)
- VRK2 (VRK serine/threonine kinase 2)
- WNT3 (Wnt family member 3)
- SSPN (sarcospan)
- MAD1L1 (mitotic arrest deficient 1 like 1)
- AREL1 (apoptosis resistant E3 ubiquitin protein ligase 1)
- RABGAP1L (RAB GTPase activating protein 1 like)
- NR1H3 (nuclear receptor subfamily 1 group H member 3)
- BAIAP2 (BAR/IMD domain containing adaptor protein 2)
- ARPP21 (cAMP regulated phosphoprotein 21)
- ADAMTS6 (ADAM metallopeptidase with thrombospondin type 1 motif 6)
- BAZ1A (bromodomain adjacent to zinc finger domain 1A)
- SORCS3 (sortilin related VPS10 domain containing receptor 3)
- ZHX3 (zinc fingers and homeoboxes 3)
- FSTL4 (follistatin like 4)
- PLCL2 (phospholipase C like 2)
- KAZN (kazrin, periplakin interacting protein)
- CAMTA1 (calmodulin binding transcription activator 1)
- NUP160 (nucleoporin 160)
- LMOD1 (leiomodin 1)
- IGLV10-54 (immunoglobulin lambda variable 10-54)
- BICRA (BRD4 interacting chromatin remodeling complex associated protein)
- DELEC1 (deleted in esophageal cancer 1)
- PRR16 (proline rich 16)
- NLK (nemo like kinase)
- EMCN (endomucin)
- CSNK1G1 (casein kinase 1 gamma 1)
- ATAD2B (ATPase family AAA domain containing 2B)
- TMEM106B (transmembrane protein 106B)
- RBFOX1 (RNA binding fox-1 homolog 1)
- TTC12 (tetratricopeptide repeat domain 12)
- PBRM1 (polybromo 1)
- EXD2 (exonuclease 3'-5' domain containing 2)
- SOX6 (SRY-box transcription factor 6)
- PPP4R3A (protein phosphatase 4 regulatory subunit 3A)
- ARHGAP15 (Rho GTPase activating protein 15)
- YLPM1 (YLP motif containing 1)
- CELF4 (CUGBP Elav-like family member 4)
- BBX (BBX high mobility group box domain containing)
- DPP10 (dipeptidyl peptidase like 10)
- NCOA5 (nuclear receptor coactivator 5)
- CSTPP1 (centriolar satellite-associated tubulin polyglutamylase complex regulator 1)
- BHLHE41 (basic helix-loop-helix family member e41)
- TFAP2D (transcription factor AP-2 delta)
- BLTP1 (bridge-like lipid transfer protein family member 1)
- ARFGAP2 (ARF GTPase activating protein 2)
- ATP5MK (ATP synthase membrane subunit k)
- LINGO1 (leucine rich repeat and Ig domain containing 1)
- NAV3 (neuron navigator 3)
- CREB3L1 (cAMP responsive element binding protein 3 like 1)
- SPSB4 (splA/ryanodine receptor domain and SOCS box containing 4)
- KLHL29 (kelch like family member 29)
- EGFLAM (EGF like, fibronectin type III and laminin G domains)
- DPY19L3 (dpy-19 like C-mannosyltransferase 3)
- LINC01618 (long independently transcribed non-coding RNA 1618)
- DCLK2 (doublecortin like kinase 2)
- KLHDC8B (kelch domain containing 8B)
- SLC44A5 (solute carrier family 44 member 5)
- MYO1H (myosin IH)
- KANSL1 (KAT8 regulatory NSL complex subunit 1)
- EYS (EGF-like photoreceptor maintenance factor)
- FAM228B (family with sequence similarity 228 member B)
- LINC01122 (long independently transcribed non-coding RNA 1122)
- VWC2L (von Willebrand factor C domain containing 2 like)
- LINC02899 (long independently transcribed non-coding RNA 2899)
- UQCC5 (ubiquinol-cytochrome c reductase complex assembly factor 5)
- MIR9-2HG (MIR9-2 host gene)
- MAPT-AS1 (MAPT antisense RNA 1)
- LINC02901 (long independently transcribed non-coding RNA 2901)
- NCAM1-AS1 (NCAM1 antisense RNA 1)
- GNG12-AS1 (GNG12, DIRAS3 and WLS antisense RNA 1)
- LINC02040 (long independently transcribed non-coding RNA 2040)

Score below 0.1, mostly text-mined (296):
ACE, PON1, IL6, PER3, CRP, IGFBP2, IL1B, LOC110806262, EPO, STIN2-VNTR, APOE, IL10, NR3C2, KL, C1QL1, REM1, ADARB1, AVP, DST, CD9, CNR1, CRY2, CTNNB1, DNASE1L3, DRD1,
FKBP4, GLP1R, GPER1, GRIK4, GRIN2B, GRM7, HCRT, MAFD1, MAFD2, NOS1, P2RX1, P2RX3, P2RX4, P2RX5, P2RY1, P2RY2, PIK3CA, PIK3CB, PIK3CD, PIK3CG, PVALB, TPO, YWHAZ, FXR1, P2RX6,
HOMER1, SMC2, TMED2, TPPP, CHP1, P2RX2, BICC1, PPP1R9B, OPN4, NLRP3, NRSN1, PLB1, DGKH, MAFD4, MAFD6, P2RX5-TAX1BP3, TEMPS, H3P19, ABAT, ACTB, ADCY1, ADCY9, ADRA1A, ADRA2B, ADRB2,
AP2B1, APLNR, ANGPT1, SLC25A4, APOH, STS, ATP5F1A, OPN1SW, BPI, BRCA1, BRS3, TSPO, CALCA, CALM1, CALM2, CALM3, CALR, CAT, CCK, CCKAR, KRIT1, CD44, CDSN, CECR, CHGB,
CP, CREBBP, CRY1, CSF2, CSNK1E, CYP19A1, DDC, DLX4, DMD, DPYD, EDNRA, EGF, EIF4EBP1, DMTN, FGF9, FOXO3, FOS, FTL, GABPA, GABRA3, GCG, GCHFR, GDNF, GFAP, GHSR,
GLI2, GLO1, GPR42, GRIA1, GRIA3, GRM5, PDIA3, GSTM1, GSTT1, HINT1, HLA-C, HPD, HPX, HRAS, HSD11B2, HTR1F, IFNA1, IFNA13, IFNG, IGHG1, IL2, IL4, IL7, INSRR, ITGA2B,
ITIH1, ITIH3, LAMC2, LBP, LEP, LTBP3, MAS1, MSMB, MST1, NFE2L2, NGF, NOS3, NOTCH4, NPAS2, NRAS, NTRK1, NUP98, ORM1, PAX6, PGD, PGM1, ABCB1, PIK3R1, PIK3R2, PITX2,
PLA2G4A, PLCB4, POU3F1, PTPA, PRKCZ, PSMB6, PTGS1, S100A12, CCL2, CCL11, SEMG1, SLC18A2, SOAT1, SOD1, SOD2, SSB, SSTR4, SSTR5, STAR, SULT2A1, VAMP7, SYN2, CRIPTO3, TFRC, THBS3,
TM7SF2, TRPM2, TTN, TYR, VIPR2, VTN, YY1, RASSF7, FOSL1, ST8SIA2, ELP1, CCN6, APLN, ARHGEF7, CBFA2T2, LPAR2, HTR3B, ADIPOQ, ABCG2, EIF2AK3, GDF15, NR1D1, SEC24C, HDAC9, KEAP1,
CCS, HDAC6, TOM1, TUBA1B, RAPGEF3, DEAF1, PDLIM5, CXCR6, NRG3, PPARGC1A, UTS2, METAP2, RAPGEF4, IGSF9B, TBC1D9, STAB1, PLCB1, PPP1R13B, SIRT3, ATP2C1, AGO2, PCDH17, PCLO, DLL1, IGLV3-25,
SETD2, SLC40A1, VSX1, CRYL1, PPP1R12C, PLXNA3, ATF7IP, CNDP2, USE1, LMO3, GPRC5C, ACKR3, SLC17A6, NDRG2, PINK1, UBE2Z, MAPKAP1, LIN28A, AGMAT, CAMKMT, RABEP2, PPP1R2C, PNPLA3, ZNF34, TMPRSS13,
PPP1R1B, SHANK3, RGS8, LMLN, CAMK2N2, OSR1, CRTC2, C9orf72, IS1, DAOA-AS1, TAAR6, NANOS3, MCIDAS, MIR18A, MIR17HG, MDD1, BDNF-AS, WASH6P, WASHC1, RN7SL263P, LINC02605
